Disease: fetal alcohol spectrum disorder
Species: Caenorhabditis elegans
Database: Alliance of Genome Resources disease annotations
Description: A specific developmental disorder and physical disorder that is characterized by physical, behavioral and learning birth defects resulting from maternal ingestion of alcohol during pregnancy.
Identifier: DOID:0050696
Synonyms: FAE (fetal alcohol effects); FASD; fetal alcohol syndrome; growth retardation, facial abnormalities, and central nervous system dysfunction
Parent terms: is a specific developmental disorder; is a alcohol-induced mental disorder; is a Fetal Diseases
Child terms with annotated genes: fetal alcohol syndrome (1); alcohol-related neurodevelopmental disorder (5); alcohol-related birth defects (2)
Evidence codes: IEA electronic annotation

Associated genes (22):
- daf-18 (Phosphatidylinositol 3,4,5-trisphosphate 3-phosphatase and dual-specificity protein phosphatase daf-18): marker via orthology, IEA based on Pten (Rno)
- daf-2 (Insulin-like receptor subunit beta;Protein kinase domain-containing protein;receptor protein-tyrosine kinase): marker via orthology, IEA based on Igf1r (Rno)
- dop-2 (Dopamine receptor 2): implicated via orthology, IEA based on Drd2 (Rno)
- gab-1 (Gamma-aminobutyric acid receptor subunit beta): marker via orthology, IEA based on Gabrb3 (Rno)
- hda-1 (Histone deacetylase 1): marker via orthology, IEA based on Hdac2 (Rno)
- hda-3 (Histone deacetylase): marker via orthology, IEA based on Hdac2 (Rno)
- hda-4 (Histone deacetylase 4): marker via orthology, IEA based on Hdac4 (Rno)
- K02F3.2 (putative calcium-binding mitochondrial carrier K02F3.2): marker via orthology, IEA based on Slc25a12 (Rno)
- lgc-37 (Ligand-Gated ion Channel): marker via orthology, IEA based on Gabrg2 (Rno)
- lin-42 (PAS domain-containing protein;Period protein homolog lin-42): implicated via orthology, IEA based on PER2 (Hsa)
- metr-1 (putative methionine synthase): marker via orthology, IEA based on Mtr (Rno)
- mod-5 (Transporter): marker via orthology, IEA based on Slc6a4 (Rno)
- nmr-2 (Ionotropic glutamate receptor C-terminal domain-containing protein;PBPe domain-containing protein): marker via orthology, IEA based on Grin2b (Rno)
- npr-24 (G-protein coupled receptors family 1 profile domain-containing protein): marker via orthology, IEA based on Oprk1 (Rno), Oprl1 (Rno)
- pbs-6 (Proteasome subunit beta type-1): implicated via orthology, IEA based on psmb1 (Dre)
- rpt-4 (putative 26S proteasome regulatory subunit 10B): implicated via orthology, IEA based on psmc6 (Dre)
- sams-1 (putative S-adenosylmethionine synthase 1): marker via orthology, IEA based on Mat2a (Rno)
- sams-3 (putative S-adenosylmethionine synthase 3): marker via orthology, IEA based on Mat2a (Rno)
- sams-4 (putative S-adenosylmethionine synthase 4): marker via orthology, IEA based on Mat2a (Rno)
- sams-5 (putative S-adenosylmethionine synthase 5): marker via orthology, IEA based on Mat2a (Rno)
- seb-3 (G_PROTEIN_RECEP_F2_4 domain-containing protein): marker via orthology, IEA based on Crhr1 (Rno)
- set-11 (SET domain-containing protein): marker via orthology, IEA based on Ehmt2 (Rno)

Further genes annotated to more specific terms (8):
B0285.6, C15H9.4, nac-1, nac-2, nac-3, rho-1, rskn-1, unc-44
